# reduction of food intake in response to dietary excess

Organism: Gallus gallus
Source: Gene Ontology annotations
Aspect: biological process
Evidence codes: IBA biological aspect of ancestor; IEA electronic annotation

An eating behavior process whereby detection of a dietary excess results in a decrease in intake of nutrients.

Genes annotated directly (2):
- CNTN2 (contactin 2): involved in, IEA
- GDF15 (growth differentiation factor 15): involved in, IBA

Identifier: GO:0002023
Parent terms: is a eating behavior; part of response to dietary excess
